flh-1
Caenorhabditis elegans, WormEnrichr library PPI Hubs BioGRID 2018

Set type: interaction partners of the named gene

Genes (9):
flh-3 lag-1 lit-1 mpk-1 nhr-111 npp-20 R05H5.3 sdz-38 vha-16
